GO term: carbamoyl-phosphate synthase (ammonia) activity
Species: Saccharomyces cerevisiae S288C
Database: Gene Ontology annotations
Description: Catalysis of the reaction: 2 ATP + hydrogencarbonate + NH4+ = 2 ADP + carbamoyl phosphate + 2 H+ + phosphate.
Identifier: GO:0004087
Synonyms: carbamoyl phosphate synthase (ammonia) activity
Parent terms: is a ligase activity, forming carbon-nitrogen bonds
Aspect: molecular function
Evidence codes: EXP inferred from experiment; IBA biological aspect of ancestor; IEA electronic annotation

Genes annotated directly (2):
- CPA2 (carbamoyl-phosphate synthase (glutamine-hydrolyzing) CPA2): enables, EXP PMID:206535; EXP PMID:206652; EXP PMID:5856369; IEA; 1 more
- URA2 (bifunctional carbamoylphosphate synthetase/aspartate transcarbamylase): enables, EXP PMID:237624; EXP PMID:3281587; IEA
